Organism: Homo sapiens
Source: Human Phenotype Ontology gene annotations

Genes with this phenotype in their diseases (2):
- ODAD1 (outer dynein arm docking complex subunit 1): primary ciliary dyskinesia 20 (OMIM:615067, 1/16)
- PKD1L1 (polycystin 1 like 1, transient receptor potential channel interacting): heterotaxy, visceral, 8, autosomal (OMIM:617205, 1/3)

Phenotype: Atrial situs inversus
Mirror image atrial arrangement, with morphologic right atrium on the left hand side and morphologic left atrium on the right hand side.
Identifier: HP:0011538
Parent terms: is a Abnormal atrial arrangement
